# GOBP_REGULATION_OF_GROWTH

Organism: Homo sapiens
Source: MSigDB 2026.2.Hs, GO biological process

regulation of growth

Members (484):
ABHD17A, ABL1, ACACB, ACSL4, ACTN3, ACVR1B, ACVRL1, ADAM10, ADAM15, ADAM17, ADCY10, ADIPOR1, ADNP, AGR2, AGRN, AGT, AGTR1, AGTR2, AKAP6, AKT1, ALOX15B, ANAPC2, APOE, APP, ARHGAP4,
ARHGEF11, ARMC10, ARMC12, ATAD3A, AVP, AVPR1A, BAP1, BASP1, BBS2, BCAR1, BCL11A, BCL2, BCL6, BDKRB1, BDNF, BLTP1, BMP10, BMPR1A, BMPR2, BNIPL, BRAT1, BRCA1, BST2, BTG1, CACNG7,
CAMK2D, CAPN3, CAPRIN2, CAV3, CCAR2, CCDC85B, CCN3, CCNB1, CD36, CD38, CDC42, CDH1, CDH2, CDHR2, CDK1, CDK11A, CDK11B, CDKL3, CDKL5, CDKN1A, CDKN1B, CDKN2A, CDKN2AIP, CDKN2C, CDKN2D,
CEACAM1, CEP43, CFL1, CGRRF1, CHPT1, CIB1, CISH, CLASP2, CPNE5, CPNE6, CPNE8, CPNE9, CREB3, CRK, CRLF3, CRYAB, CSNK2A1, CSNK2A3, CTDP1, CTTN, CXCL12, CXCL16, CYBA, CYP27B1, DAB2,
DACT3, DCAF1, DCBLD2, DCC, DCSTAMP, DCUN1D3, DCUN1D5, DDX3X, DDX49, DERL2, DIP2B, DISC1, DLL1, DNAJB2, DNM2, DNPH1, DSCAM, DUSP10, DUSP6, EBAG9, EDN1, EFNA5, EGFR, EGLN2, EI24,
EIF4G1, EIF4G2, ENO1, ENPP1, EPHA7, EPHX2, EPPK1, ERBB2, ERBB4, ESR2, EXOSC2, EXOSC4, EXOSC9, EXTL3, EZR, FAM107A, FBP1, FGF13, FGF2, FGFR2, FGFR3, FHL1, FOXP1, FRZB, FTO,
G6PD, GAP43, GAS1, GDF15, GDF2, GDI1, GH1, GHR, GHRH, GHRHR, GHRL, GHSR, GJA1, GLI1, GNAS, GNG4, GOLGA4, GSK3A, GSK3B, H3-3A, H3-3B, H3-5, HBEGF, HDGFL2, HEMK2,
HNF4A, HPN, HRG, HSPA1A, HSPA1B, HYAL1, HYAL2, IGF1, IGF2, IGFBP1, IGFBP5, IGFBP7, IGFBPL1, IL17B, IL17RA, IL17RB, IL2, IL9, ING1, ING4, ING5, INHBA, INO80, INS, INSR,
IP6K2, ISLR, ISLR2, ITCH, ITSN2, JADE1, JUP, KAT7, KAZALD1, KCNK2, KIAA0319, KIF14, KIF26A, KLHL22, KRT17, L1CAM, LAMTOR1, LAMTOR2, LATS1, LATS2, LEP, LGI1, LIMK1, LIN7A, LIN7B,
LIN7C, LINC01134, LRP12, LTBP4, MACF1, MAD2L2, MAG, MAP1B, MAP2, MAP2K5, MAP3K13, MAPK1, MAPKAP1, MAPT, MBD5, MEAF6, MEF2C, MEG3, MEGF8, MFSD2A, MINAR1, MIR1-1, MIR199A1, MIR199B, MIR19A,
MIR19B1, MIR200B, MIR204, MIR208A, MIR222, MIR25, MIR29B1, MIR509-1, MIR548C, MIR590, MIR873, MLST8, MMP14, MSTN, MSX1, MT1A, MT1B, MT1E, MT1F, MT1G, MT1H, MT1M, MT1X, MT2A, MT3,
MTOR, MTPN, MUC12, MUL1, MUSK, MYCBP2, MYL2, MYOZ1, NACA, NAIF1, NCBP1, NDRG3, NEDD4L, NET1, NIPBL, NME6, NOG, NOTCH1, NPPA, NPPB, NPR1, NRCAM, NRG1, NRG3, NRP1,
NTN1, NUBP1, OGFR, OLFM1, OSGIN1, OSGIN2, OSTN, P2RX5, PABIR1, PAFAH1B1, PAK1, PAK4, PAK5, PAPPA2, PDZD11, PHB1, PIM1, PLAA, PLCB1, PLS1, PLXNA3, PLXNA4, PML, POU4F2, PPARA,
PPARD, PPIB, PPM1F, PPP1R9B, PPP2CA, PPP2R1A, PPT1, PRDM11, PRKCQ, PRKN, PROX1, PRR5, PRSS2, PSMD10, PSRC1, PTCH1, PTCH2, PTEN, PTK6, PTPRJ, PTPRS, PUM2, RAB21, RACK1, RASAL1,
RASGRP2, RB1, RBBP7, RBP4, RBPJ, RERG, RFTN1, RGMA, RGS2, RGS4, RICTOR, RIMS1, RIMS2, RNF157, RNF6, ROS1, RPS6KA1, RPS6KA3, RPTOR, RTN4, RTN4R, RUFY3, RUNX1, S100A8, S100A9,
SCGB3A1, SDCBP, SEMA3A, SEMA3G, SEMA4D, SEMA5A, SEMA6C, SEMA6D, SEMA7A, SERTAD2, SERTAD3, SESN1, SESN2, SFN, SFRP1, SFRP2, SH3BP4, SH3PXD2B, SHTN1, SIN3A, SIPA1, SIX1, SIX4, SLC23A2, SLC25A33,
SLC44A4, SLC6A4, SLC9A1, SLIT1, SLIT2, SLIT3, SMAD3, SMAD4, SMAD7, SMARCA2, SMARCA4, SMO, SMURF1, SOCS2, SOCS6, SOD1, SOX15, SOX17, SPAAR, SPHK1, SPHK2, SPOCK1, SPP1, ST7L, STAT5A,
STAT5B, STK11, STK3, SUPV3L1, SYT1, SYT17, SYT2, SYT3, SYT4, TAF9B, TAOK2, TBX2, TBX20, TBX5, TCHP, TEAD1, TGFB1, TGFB2, TGFBR1, TGFBR3, TMEM196, TMEM97, TMPRSS4, TNC, TOMM70,
TP53, TP53TG5, TP73, TRAF3IP2, TRIM32, TRIM46, TRPC5, TRPV2, TSPYL2, TWF2, UCN, ULK1, ULK2, UNC13A, URI1, VEGFA, VGLL4, VIL1, VIM, WFDC1, WFS1, WT1, WWC1, WWC2, WWC3,
XBP1, YAP1, YY1, ZC3H12D, ZFPM2, ZFYVE27, ZNF639, ZP3, ZPR1

Exact source: GO:0040008
